Organism: Homo sapiens
Source: Harmonizome dataset NURSA Protein-Protein Interactions
Set type: interacting protein
Association: protein-protein associations by co-occurrence of proteins in complexes recovered using IP-MS
Measurement: protein complex by immuno-precipitation followed by mass spectrometry

Genes (1):
- PHKA2 (phosphorylase kinase regulatory subunit alpha 2)

Set: PHKB
phosphorylase kinase, beta. Phosphorylase kinase is a polymer of 16 subunits, four each of alpha, beta, gamma and delta. The alpha subunit includes the skeletal muscle and hepatic isoforms, encoded by two different genes. The beta subunit is the same in both the muscle and hepatic isoforms, encoded by this gene, which is a member of the phosphorylase b kinase regulatory subunit family. The gamma subunit also includes the skeletal muscle and hepatic isoforms, encoded by two different genes. The delta subunit is a calmodulin and can be encoded by three different genes. The gamma subunits contain the active site of the enzyme, whereas the alpha and beta subunits have regulatory functions controlled by phosphorylation. The delta subunit mediates the dependence of the enzyme on calcium concentration. Mutations in this gene cause glycogen storage disease type 9B, also known as phosphorylase kinase deficiency of liver and muscle. Alternatively spliced transcript variants encoding different isoforms have been identified in this gene. Two pseudogenes have been found on chromosomes 14 and 20, respectively.[provided by RefSeq, Feb 2010] (NCBI Entrez Gene Database, 5257)
Link: http://www.ncbi.nlm.nih.gov/gene/5257
